Organism: Homo sapiens
Source: GTRD 20.06
Method: at least one ChIP-seq meta-cluster of the factor in the promoter, -1000 to +100 bp from the transcription start site

Bound genes (272):
AC005086.2, AC005393.1, AC025277.1, AC103925.1, AC106872.9, AC135050.5, AC135457.1, AC138904.3, ACACA, ACER3, ACKR2, ADA, AGMAT, AKAP9, AL022334.2, AL078604.2, AL121890.2, AL139099.2, AL353626.1, ALDOA, ANGEL1, ANGPTL6, AP001972.1, AP003171.1, AP1S3,
ARMH3, ARPC1A, ASS1P5, ATP9B, AURKB, BBLNP1, BORCS6, C1orf87, C6orf141, CAPN9-AS1, CARS1, CASD1, CCDC40, CD160, CDC37, CDCA7P1, CDK4, CEACAM21, CFAP299, CLDN23, COPS3, COQ10A, CROCCP3, CTNNA2, CWC25,
CXXC1, CYP1B1-AS1, DAGLB, DAZAP2, DDX46, DHPS, DHTKD1, DNAI4, DRC2, DRC4, DUS2, EIF3F, ELAC2, ENSG00000213187, ENSG00000214886, ENSG00000215179, ENSG00000219391, ENSG00000221753, ENSG00000225522, ENSG00000226881, ENSG00000228191, ENSG00000228285, ENSG00000228665, ENSG00000229421, ENSG00000229468,
ENSG00000231302, ENSG00000231484, ENSG00000232230, ENSG00000232879, ENSG00000233200, ENSG00000234064, ENSG00000234336, ENSG00000235819, ENSG00000236538, ENSG00000240052, ENSG00000240197, ENSG00000244561, ENSG00000250166, ENSG00000253429, ENSG00000254596, ENSG00000254929, ENSG00000255951, ENSG00000256582, ENSG00000258482, ENSG00000261332, ENSG00000265883, ENSG00000267321, ENSG00000268889, ENSG00000270682, ENSG00000271269,
ENSG00000271900, ENSG00000273988, ENSG00000273997, ENSG00000277599, ENSG00000278050, ENSG00000278144, ENSG00000278883, ENSG00000279095, ENSG00000279220, ENSG00000279524, ENSG00000279631, ENSG00000279849, ENSG00000280202, ENSG00000280298, ESPN, EXOSC2, FABP5P3, FCHO2, FES, FMN2, FOXP1-AS1, FRMD7, GABARAPL3, GALNTL5, GC,
GDI2, GDPD5, GIT2, GLG1, GTF2I, GXYLT2, HAPLN2, HEBP2, HNRNPMP2, HSFY1P1, IGSF21, IL16, ILDR1, ITGAM, ITIH3, JHY, KAT8, KRT18P45, LINC00581, LINC00929, LINC01235, LINC01485, LINC01641, LIPA, LOC100288637,
LOC100419977, LOC100422497, LOC105374235, LOC105376034, LOC107985792, LOC124900208, LOC124900422, LOC124900525, LOC124903956, LPGAT1, LTK, LUZP1, LYN, MACC1-OT1, MAP4K5, MB, MCTS1, MED21, Metazoa_SRP, MIR3162, MIR3529, MIR3611, MIR3908, MIR4510, MIR764,
MIX23, MLST8, MORF4L1P5, MTFMT, MTND1P14, MTO1, NAPSA, NEAT1, NFYC, NLE1, NOL6, NPAT, NPLOC4, NUCB1-AS1, OR1X1P, OR1X5P, OR7A17, PCBP1-AS1, PFAS, PLA2G15, PLA2G4C, PMM1, PPATP1, PPIP5K2, PPP1R42,
PTK2B, PTPN2, PVT1, QSER1, RB1CC1, RDH8, RF02164, RFC1, RN7SKP270, RN7SL93P, RNA5SP474, RND1, RNU1-141P, RNU4-62P, RNU6-1003P, RNU6-1340P, RNU6-166P, RNU6-386P, RNU6-612P, RNU6-847P, RNU6-916P, RNU6ATAC36P, RORA, RPL32P27, RPL36,
RPS20P17, RRN3P1, SCN3B, SDAD1P3, SDC4, SDHAF1, SH2B3, SLC22A11, SLC25A16, SLC6A1, SLFN12, SMCR2, SNAP25, SOX9-AS1, SPATS2L, SPEG, SPMIP10, SRSF8CP, SSX7, ST7L, STX4, SYCE2, TCEAL8P1, TGFB1, TMEM98,
TNFRSF10B, TNFRSF12A, TNRC18, TOP3B, TPRXL, TRIM15, TRIM55, TRPM6, TRPV1, TTC1, TTLL13, TULP2, UTP4, VOPP1, VPS39, WNT8A, YAP1P1, YEATS2, Y_RNA, Z98941.1, ZEB2P1, ZNF675

Factor: Q8N8C0
